# sensory organ boundary specification (GO:0008052)

Organism: Homo sapiens
Source: miEAA, GO Annotations indirect mature

microRNAs (1):
hsa-miR-124-3p
